Organism: Rattus norvegicus
Source: miEAA, GO Annotations indirect mature

microRNAs (2):
- rno-miR-133a-3p
- rno-miR-9a-5p

microRNA set: negative regulation of cAMP-mediated signaling (GO:0043951)
